Organism: Canis lupus familiaris
Source: Gene Ontology annotations
Aspect: biological process
Evidence codes: IEA electronic annotation

Genes annotated directly (1):
- FER1L5 (fer-1 like family member 5): involved in, IEA

GO term: membrane fusion involved in acrosome reaction
The fusion of the plasma membrane of the sperm with the outer acrosomal membrane.
Identifier: GO:0002078
Synonyms: membrane fusion involved in the acrosomal reaction
Parent terms: is a cellular process involved in reproduction in multicellular organism; is a membrane fusion; part of acrosome reaction
